# peroxisome biogenesis disorder 13A

Organism: Saccharomyces cerevisiae S288C
Source: Alliance of Genome Resources disease annotations
Evidence codes: IEA electronic annotation

A Zellweger syndrome that has material basis in homozygous mutation in the PEX14 gene on chromosome 1p36.

Associated genes (1):
- PEX14 (Pex14p): implicated via orthology, IEA based on PEX14 (Hsa), Pex14 (Dme)

Identifier: DOID:0080487
Synonyms: PBD13A; peroxisome biogenesis disorder 13A (Zellweger); PEX14-RELATED CONDITION
Parent terms: is a peroxisomal biogenesis disorder; is a Zellweger syndrome
